# mitochondrial respiratory chain complex II assembly

Organism: Sus scrofa
Source: Gene Ontology annotations
Aspect: biological process
Evidence codes: IBA biological aspect of ancestor; IEA electronic annotation

The aggregation, arrangement and bonding together of a set of components to form respiratory chain complex II, in the mitochondrial inner membrane.

Genes annotated directly (5):
- A0A8W4F7Y6: involved in, IEA
- SDHAF1 (succinate dehydrogenase complex assembly factor 1): involved in, IEA; IBA
- SDHAF2 (succinate dehydrogenase complex assembly factor 2): involved in, IBA
- SDHAF3 (succinate dehydrogenase complex assembly factor 3): involved in, IEA; IBA
- SDHAF4 (succinate dehydrogenase complex assembly factor 4): involved in, IBA; IEA

Identifier: GO:0034553
Parent terms: is a mitochondrial respiratory chain complex assembly; is a respiratory chain complex II assembly
